Disease: primary ciliary dyskinesia 36
Species: Xenopus tropicalis
Database: Alliance of Genome Resources disease annotations
Description: A primary ciliary dyskinesia characterized by absence of outer dynein arms, defects in inner dynein arms, chronic airway disease and recurrent sinopulmonary infections, male infertility, and laterality defects in about half of patients that has material basis in hemizygous mutation in the PIH1D3 gene on chromosome Xq22.3.
Identifier: DOID:0111850
Synonyms: CILD36; DNAAF6-RELATED CONDITION; primary ciliary dyskinesia 36, with or without situs inversus; X-linked primary ciliary dyskinesia 36
Parent terms: is a primary ciliary dyskinesia
Evidence codes: IEA electronic annotation

Associated genes (1):
- dnaaf6 (dynein axonemal assembly factor 6): implicated via orthology, IEA based on DNAAF6 (Hsa)
